MYBL2 (MYB proto-oncogene like 2)
Homo sapiens, ChEA3 tissue library, liver

Content: genes co-expressed with the factor in samples of this tissue

Co-expressed genes (300):
GTSE1, CDT1, KIF18B, CHAF1A, TROAP, INCENP, CDCA4, UHRF1, MCM2, KIF4A, NCAPD2, KIF2C, ESPL1, CDC6, NCAPH, CDC45, RAD54L, RAD51, MCM3, CDC25A, PLK1, KIFC1, TICRR, FOXM1, TPX2,
CDCA8, RACGAP1, DNMT1, MCM5, LMNB1, TRAIP, YBX1, HASPIN, MCM7, POLD1, ZWINT, PPM1G, FEN1, TIMELESS, CIT, CENPA, PSMC3IP, ORC1, ASF1B, CLSPN, MCM4, DTL, KIF23, FANCA, TRIP13,
NCAPG2, EXO1, PRC1, AURKA, RRM2, NUP188, TCOF1, SACK1D, SHCBP1, LMNB2, NUSAP1, SSRP1, CDC20, RECQL4, RFWD3, CENPO, ALYREF, BIRC5, NEK2, SNRNP200, MSH2, E2F1, CCT5, PHF19, TACC3,
RNASEH2A, PTBP1, QSOX2, CDCA3, FANCI, DBF4B, RFC4, KIF20A, MCM6, KNSTRN, CCNB2, BUB1B, EFTUD2, TONSL, PKMYT1, TK1, HJURP, PFAS, SKA3, EZH2, CAD, UBE2O, HROB, TRIM28, NUF2,
RABL6, CIP2A, STIL, RAD21, CKAP2L, MKI67, PRR11, NONO, KHSRP, RP11-564D11.3, DHX37, CDKN2C, ARHGAP11A, RAD51AP1, LARP1, HNRNPM, DCLRE1B, CHAF1B, PIF1, TEDC2, GINS2, AUNIP, TFDP1, DNAJC9, ZWILCH,
POLA2, CDCA5, RRM1, CCT7, HMMR, RFC5, RUMY4, KIF11, LIG1, CDC25C, CDC7, CCNF, AC243687.1, NUCLEOLIN, H2AX, XRCC3, TUBG1, NPM1, EME1, TOP2A, CIZ1, GBX2, NDC80, AURKB, TKT,
RUMY2, C21orf58, DSCC1, MTFR2, HCFC1, POLA1, PKN3, RFC3, SERBP1, RIBC2, NDC1, GCN1, NCAPG, MCM10, SMIM45, CDCA2, SMC1A, NSD2, SART3, FANCG, HNRNPAB, NUP93, BRCA1, DDX23, GMPS,
CDK1, WDR76, TYMS, RPSA, SF3B3, NUDT1, UBE2S, TCF19, E2F8, ZMYND19, STIP1, CENPF, HOXC13, LRP8, SPDL1, CBX2, SLC7A5, CCDC77, NELFB, DDX54, SUPT16H, GINS4, DMRTA2, RAVER1, RPL8,
RAN, BRPF1, BSG, DEPDC1, CKAP5, RP11-424C20.2, ERCC6L, PCNA, KIF14, CENPM, CCNB1, PRKDC, RRP1B, SENP3, NUP205, PGAM5, PRPF8, RCC2, SLC6A9, SF3A1, SMC4, SET, MYO19, GINS3, C5orf34,
GTF3C5, PODXL2, KPNA2, DLGAP5, BUB1, KIF15, LAS1L, EIF3B, CHTF18, ANP32E, RPL12, LRFN4, DHX30, MELK, PARPBP, CEP85, JPH3, EXOSC2, RPLP0, PRPF19, TTK, DNAAF5, WDR62, POLQ, ECT2,
ATAD3A, TSR1, RCCD1, SMC2, RUVBL1, PCNT, SPAG5, HNRNPR, WDHD1, GART, KIF26A, E2F7, HOXC9, MTA2, PLK4, POC1A, KMT5A, FOXL2, NDOR1, ANP32B, HMGB2, HNRNPL, GRIN2D, MIS18A, COL6A4P1,
KPNB1, RP11-381E24.1, XRCC6, NLE1, ISL2, TTF2, CYCSP6, LIN9, PIMREG, PTTG1, EEF2, HCN2, CHEK1, DHX8, TWNK, RMI2, GINS1, CCT6A, C9orf40, CCNA2, SPC24, SLC25A39, NUP210, KIF18A, CEP72
